# 18308945-Table1

Organism: Homo sapiens
Source: Harmonizome dataset GeneSigDB Published Gene Signatures
Set type: PubMedID
Association: gene-PubMedID associations by PubMedID of publication reporting gene signature
Measurement: association by data aggregation

Genes (91):
ABCA13, ADGRG6, AGBL3, ANGPT1, ANKRD10, ANKRD28, AREG, ATP8B4, B4GALT6, BAALC, BEND4, BSPRY, C1QTNF4, CD34, CDCA7, CDK6, CHRDL1, CHST13, COL24A1, CPXM1, CRHBP, CRISPLD1, DDX17, DEPTOR, DLK1,
DNMT3B, DPPA4, DPY19L2, DPY19L2P2, DSG2, DYNLT5, ETV6, FAM30A, FLT3, GATA2, GNA15, GUCY1A1, GUSBP1, HBG1, HLF, HOXA10, HPGDS, HTR1F, IGLL1, ITGA9, KIT, LAPTM4B, LMO2, LUC7L2, MAP7,
MBOAT1, MCTP2, MEIS1, MEST, METTL3, MLLT3, MPL, MPO, MPPED2, MSI2, MSRB3, MYB, MYCN, MYO5C, NAP1L3, NPR3, PAN3, PDE1A, PDZD2, PPM1H, PROM1, PTPRD, RAPGEF2, RRAGD, SAMD13,
SCD5, SCN3A, SLC22A16, SLC25A27, SLC2A5, SLITRK4, SMIM24, SOCS2, SPINK2, SSBP2, STARD9, STT3B, TARDBP, WDR49, ZNF711, ZNRF1

Study: PMID:18308945
Link: http://genesigdb.org/genesigdb/signaturedetail.jsp?signatureId=18308945-Table1
